CTPase activity (GO:0043273)
Homo sapiens, miEAA, GO Annotations indirect mature

microRNAs (221):
hsa-miR-410-3p, hsa-miR-181c-5p, hsa-miR-424-5p, hsa-miR-199b-5p, hsa-miR-4779, hsa-miR-3163, hsa-miR-646, hsa-miR-202-5p, hsa-miR-505-5p, hsa-miR-6856-5p, hsa-miR-181d-5p, hsa-miR-6754-5p, hsa-miR-7703, hsa-miR-5011-5p, hsa-miR-2278, hsa-miR-6797-5p, hsa-miR-6081, hsa-miR-6838-5p, hsa-miR-26b-5p, hsa-miR-3921, hsa-miR-3928-5p, hsa-miR-6806-3p, hsa-miR-1207-3p, hsa-miR-30d-3p, hsa-miR-3688-5p,
hsa-miR-8067, hsa-miR-520a-3p, hsa-miR-6731-5p, hsa-miR-216b-3p, hsa-miR-6508-5p, hsa-miR-92b-3p, hsa-miR-3191-5p, hsa-miR-3605-5p, hsa-miR-19b-3p, hsa-miR-641, hsa-miR-323a-5p, hsa-miR-1234-3p, hsa-miR-4689, hsa-miR-95-5p, hsa-miR-21-5p, hsa-miR-4441, hsa-miR-4510, hsa-miR-455-5p, hsa-miR-106b-5p, hsa-miR-5187-3p, hsa-miR-4454, hsa-miR-6787-3p, hsa-miR-302c-3p, hsa-miR-4644, hsa-miR-195-5p,
hsa-miR-503-5p, hsa-miR-6778-3p, hsa-miR-19a-3p, hsa-miR-17-5p, hsa-miR-433-5p, hsa-miR-335-5p, hsa-miR-4282, hsa-miR-5680, hsa-miR-335-3p, hsa-miR-6771-5p, hsa-miR-3616-3p, hsa-miR-595, hsa-miR-4684-5p, hsa-miR-6776-3p, hsa-miR-4325, hsa-miR-6127, hsa-miR-6758-5p, hsa-miR-4306, hsa-miR-8085, hsa-miR-222-5p, hsa-let-7b-5p, hsa-miR-199a-5p, hsa-miR-1976, hsa-miR-6129, hsa-miR-582-3p,
hsa-miR-5582-3p, hsa-miR-6873-5p, hsa-miR-3649, hsa-miR-302e, hsa-miR-3662, hsa-miR-876-3p, hsa-miR-100-3p, hsa-miR-8066, hsa-miR-6785-5p, hsa-miR-7844-5p, hsa-miR-6504-3p, hsa-miR-186-3p, hsa-miR-583, hsa-miR-130b-5p, hsa-miR-6875-5p, hsa-miR-26a-5p, hsa-miR-548n, hsa-miR-6760-5p, hsa-miR-548p, hsa-miR-215-5p, hsa-miR-149-3p, hsa-miR-6883-5p, hsa-miR-4690-5p, hsa-miR-651-5p, hsa-miR-4756-5p,
hsa-miR-4512, hsa-miR-4456, hsa-miR-624-3p, hsa-miR-433-3p, hsa-miR-4524a-5p, hsa-miR-3126-5p, hsa-miR-520h, hsa-miR-5585-5p, hsa-miR-629-3p, hsa-miR-32-5p, hsa-miR-520e-3p, hsa-miR-373-3p, hsa-miR-6858-5p, hsa-miR-181b-5p, hsa-miR-4680-3p, hsa-miR-3617-5p, hsa-miR-520c-3p, hsa-miR-548at-5p, hsa-miR-4659b-3p, hsa-miR-548az-3p, hsa-miR-520b-3p, hsa-miR-16-5p, hsa-miR-15a-5p, hsa-miR-4427, hsa-miR-6790-3p,
hsa-miR-6821-3p, hsa-miR-548a-3p, hsa-miR-4465, hsa-miR-342-3p, hsa-miR-302b-3p, hsa-miR-520d-3p, hsa-miR-4761-3p, hsa-miR-548e-3p, hsa-miR-337-3p, hsa-miR-4496, hsa-miR-25-3p, hsa-miR-363-3p, hsa-miR-596, hsa-miR-129-5p, hsa-miR-6800-3p, hsa-miR-545-3p, hsa-miR-3915, hsa-miR-30a-3p, hsa-miR-5571-5p, hsa-miR-4440, hsa-miR-543, hsa-miR-301a-5p, hsa-miR-106a-3p, hsa-miR-1249-5p, hsa-miR-93-5p,
hsa-miR-3679-5p, hsa-miR-4304, hsa-miR-4270, hsa-miR-1227-3p, hsa-miR-372-3p, hsa-miR-30e-3p, hsa-miR-150-5p, hsa-miR-644a, hsa-miR-20b-5p, hsa-miR-4707-3p, hsa-miR-124-3p, hsa-miR-1468-3p, hsa-miR-6130, hsa-miR-190a-3p, hsa-miR-1257, hsa-miR-5690, hsa-miR-7159-5p, hsa-miR-4797-5p, hsa-miR-99a-5p, hsa-miR-4272, hsa-miR-3135b, hsa-miR-3646, hsa-let-7c-3p, hsa-miR-185-5p, hsa-miR-302a-3p,
hsa-miR-378a-5p, hsa-miR-122-5p, hsa-miR-146a-3p, hsa-miR-1185-5p, hsa-miR-1297, hsa-miR-192-5p, hsa-miR-519d-3p, hsa-miR-526b-3p, hsa-miR-421, hsa-miR-7107-5p, hsa-miR-1304-5p, hsa-miR-1321, hsa-miR-4739, hsa-miR-20a-5p, hsa-miR-3115, hsa-miR-505-3p, hsa-miR-1277-5p, hsa-miR-4653-5p, hsa-miR-548ar-3p, hsa-miR-4732-5p, hsa-miR-4728-5p, hsa-miR-4659a-3p, hsa-miR-367-3p, hsa-miR-942-5p, hsa-miR-548l,
hsa-miR-92a-3p, hsa-miR-181a-5p, hsa-miR-497-5p, hsa-miR-106a-5p, hsa-miR-484, hsa-miR-4999-3p, hsa-miR-302d-3p, hsa-miR-4524b-5p, hsa-miR-653-3p, hsa-miR-6875-3p, hsa-miR-520g-3p, hsa-miR-127-5p, hsa-miR-1224-5p, hsa-miR-4262, hsa-miR-891a-3p, hsa-miR-301b-5p, hsa-miR-6510-5p, hsa-miR-548f-3p, hsa-miR-6133, hsa-miR-15b-5p, hsa-miR-6513-3p
